# GOBP_NEGATIVE_REGULATION_OF_APOPTOTIC_SIGNALING_PATHWAY

Organism: Homo sapiens
Source: MSigDB 2026.2.Hs, GO biological process

negative regulation of apoptotic signaling pathway

Members (197):
ACAA2, ACKR3, ACVR1, AKT1, AR, ARHGEF2, ARMC10, ASAH2, ATAD5, ATF4, BAG5, BAK1, BCL2, BCL2L1, BCL2L12, BDNF, BIRC6, BMP4, BMP5, BOK, BRCA1, CA3, CCAR2, CD44, CD74,
CDKN2D, CFLAR, CLU, CREB3, CREB3L1, CSF2, CSNK2A1, CSNK2A2, CTNNB1, CX3CL1, CX3CR1, CXCL12, DDIAS, DDX3X, DNAJA1, ENO1, EPO, FAIM, FAIM2, FBXO7, FGA, FGB, FGF2, FGG, FXN,
FYN, FZD1, FZD9, G2E3, GATA1, GATA4, GDNF, GHITM, GNAI2, GPX1, GRINA, GSK3B, GSTP1, HERPUD1, HGF, HIF1A, HMOX1, HSPA1A, HSPA1B, HSPB1, HTRA2, HTT, HYOU1, ICAM1, IFI6,
IGF1, IKBKG, IL10, IL1A, IL1B, ING2, INS, ITGA6, ITGAV, KDM1A, KLF4, LGALS3, LRRK2, MAGEA3, MAP2K1, MAP2K5, MAPK7, MAPK8IP2, MARCHF7, MAZ, MCL1, MDM2, MDM4, MIF, MIR132,
MIR133A1, MIR142, MIR146A, MIR17, MIR195, MIR199A1, MIR19A, MIR21, MIR210, MIR221, MIR222, MIR29B1, MIR92A1, MMP9, MPV17L, MUC1, NFE2L2, NHSL2, NME5, NOC2L, NOL3, NONO, NOS3, NR4A2, NRG1,
NRP1, OPA1, PARK7, PARL, PEA15, PELI3, PF4, PHIP, PIK3CB, PINK1, PLAUR, PPEF1, PPEF2, PPIA, PPIF, PRELID1, PRKN, PSMD10, PSME3, PTGS2, PTPN1, PTTG1IP, PYCR1, QARS1, RACK1,
RB1, RELA, RFFL, RIPK1, RNF34, SCG2, SCRT2, SELENOS, SERPINE1, SFRP2, SH3RF1, SIAH2, SIRT1, SLC25A5, SLC35F6, SNAI1, SNAI2, SOD2, SRC, SYVN1, TAF9, TAF9B, TCF7L2, TERT, TGFBR1,
THBS1, TMBIM1, TMBIM6, TMEM14A, TMEM161A, TNF, TNFAIP3, TPT1, TPT1P8, TRAP1, TRIAP1, TRIM32, TXNDC12, UNC5B, URI1, WFS1, WNT1, WNT16, XBP1, YBX3, ZMYND11, ZNF385A

Exact source: GO:2001234
